Organism: Homo sapiens
Source: MSigDB 2026.2.Hs, WikiPathways

Members (5):
ACE2 FURIN KDR NRP1 VEGFA

Gene list: WP_SARS_COV_2_ALTERING_ANGIOGENESIS_VIA_NRP1
SARS CoV 2 altering angiogenesis via NRP1
Exact source: WP5065
